Organism: Homo sapiens
Source: Harmonizome dataset COSMIC Cell Line Gene CNV Profiles
Set type: cell line
Association: gene-cell line associations by copy number variation of gene across cell lines
Measurement: copy number variation by microarray

Low copy number (4):
- MACROD2 (mono-ADP ribosylhydrolase 2)
- MACROD2-AS1 (MACROD2 antisense RNA 1)
- OR2T11 (olfactory receptor family 2 subfamily T member 11)
- OR2T10 (olfactory receptor family 2 subfamily T member 10)

Set: K5
